# MP:0010850 increased effector memory CD8-positive, alpha-beta T cell number

Organism: Mus musculus
Source: Enrichr library MGI Mammalian Phenotype 2017
Set type: genes associated with a phenotype

Genes (16):
Arhgef1, Bach2, Cxcr2, Fbxo7, Hibadh, Ikzf3, Jak3, Mlec, Naga, Ptpn22, Reg3g, Rorc, Sarnp, Sgms1, Spns2, Ube3c
